Gene set: TG(18:0/22:5(7Z,10Z,13Z,16Z,19Z)/20:3n6)
Species: Homo sapiens
Database: Harmonizome dataset HMDB Metabolites of Enzymes
Link: http://www.hmdb.ca/metabolites/HMDB45412
Set type: metabolite
Association: protein-metabolite associations by manual literature curation
Measurement: association by literature curation

Genes (34):
- CD36 (CD36 molecule (CD36 blood group))
- CPT1B (carnitine palmitoyltransferase 1B)
- MGLL (monoglyceride lipase)
- APOE (apolipoprotein E)
- LIPC (lipase C, hepatic type)
- APOB (apolipoprotein B)
- MTTP (microsomal triglyceride transfer protein)
- LIPG (lipase G, endothelial type)
- PNPLA3 (patatin like domain 3, 1-acylglycerol-3-phosphate O-acyltransferase)
- APOA4 (apolipoprotein A4)
- DGAT2 (diacylglycerol O-acyltransferase 2)
- PNLIP (pancreatic lipase)
- DGAT1 (diacylglycerol O-acyltransferase 1)
- PLB1 (phospholipase B1)
- LPL (lipoprotein lipase)
- MOGAT1 (monoacylglycerol O-acyltransferase 1)
- CETP (cholesteryl ester transfer protein)
- APOA1 (apolipoprotein A1)
- LIPA (lipase A, lysosomal acid type)
- MOGAT2 (monoacylglycerol O-acyltransferase 2)
- LIPF (lipase F, gastric type)
- PNPLA4 (patatin like domain 4, phospholipase and triacylglycerol lipase)
- APOA5 (apolipoprotein A5)
- CEL (carboxyl ester lipase)
- CES1 (carboxylesterase 1)
- P4HB (prolyl 4-hydroxylase subunit beta)
- LIPE (lipase E, hormone sensitive type)
- SLC27A1 (solute carrier family 27 member 1)
- CPT1A (carnitine palmitoyltransferase 1A)
- MOGAT3 (monoacylglycerol O-acyltransferase 3)
- PNLIPRP1 (pancreatic lipase related protein 1)
- APOC3 (apolipoprotein C3)
- CPT2 (carnitine palmitoyltransferase 2)
- PNLIPRP2 (pancreatic lipase related protein 2 (gene/pseudogene))
